GO term: atrial septum primum morphogenesis
Species: Sus scrofa
Database: Gene Ontology annotations
Description: The process in which anatomical structure of an atrial septum primum is generated and organized.
Identifier: GO:0003289
Parent terms: is a atrial septum morphogenesis; part of septum primum development
Aspect: biological process
Evidence codes: IEA electronic annotation

Genes annotated directly (2):
- GATA4 (GATA binding protein 4): involved in, IEA
- SOX4 (SRY-box transcription factor 4): involved in, IEA
